Gene list: KARPAS-1106P
Species: Homo sapiens
Database: Harmonizome dataset COSMIC Cell Line Gene Mutation Profiles
Description: cell line derived from lymph node (Klijn et al., Nat. Biotechnol., 2015)
Set type: cell line
Association: gene-cell line associations by mutation of gene in cell line
Measurement: gene mutation by data aggregation

Genes (483):
AADAC, ABCC10, ABHD17A, ACACB, ACTR2, ACTR3, ADAM28, ADAMTS12, ADGRB1, ADGRD1, ADGRL1, ADIPOQ, AFM, AKAP14, AKAP6, AKAP9, ALMS1, ANKH, ANKRD17, ANKRD30A, ANKRD30B, ANKRD31, ANKRD36, ANKUB1, ANO1,
AP1B1, APOOL, APP, ARFGEF2, ARG2, ARHGAP1, ARHGAP26, ARHGAP40, ARHGEF10, ARHGEF26, ARID5B, ARMC3, ASIC1, ASPRV1, ASXL1, ATL1, AVIL, AVPR1B, AXIN2, AZIN1, B2M, BAIAP3, BAZ1B, BCL9, BEST3,
BIN2, BIRC6, BLOC1S6, BLTP1, BTG1, BTG2, C3, CAGE1, CALHM3, CAMK2D, CAPN10, CASK, CATSPER3, CCDC142, CCDC146, CCDC59, CCKAR, CD109, CD83, CD84, CDC27, CDH17, CDH4, CDH8, CENPC,
CEP57L1, CEP68, CEP78, CES1, CFAP251, CFAP44, CFAP46, CHD1, CHD7, CHMP7, CHST5, CHST7, CHTF18, CIDEB, CKM, CLINT1, CLIP4, CLK3, CLUH, CMIP, CNKSR2, CNPY4, COL6A3, COPG2, COX4I2,
CR2, CREB3, CRY1, CSF1R, CUBN, CUL2, DAOA, DCDC1, DCHS2, DDX24, DDX31, DEFB129, DGKG, DGKH, DISC1, DLG1, DMD, DNAH10, DNAH5, DNAJC13, DNAJC17, DOCK7, DOK6, DRC12, DRGX,
DSC3, DUSP2, DYM, DYRK1A, DYSF, EEA1, EEIG1, EGR1, ENHO, EPB41L4A, EPB42, EPHA2, EPHA6, EPHB6, EPHX1, EPS8L3, ERCC6L, EVPL, EXOC4, F8, FAM234B, FAM90A1, FAM90A20, FANCD2, FASTKD1,
FAT2, FAT4, FBXO6, FCAMR, FGF13, FHDC1, FILIP1, FOXI1, FRRS1, FUCA1, FXR2, GABARAPL3, GABRG1, GABRG2, GAPDHS, GAS6, GIGYF2, GIPR, GNA13, GOLGA4, GOT2, GPER1, GPR174, GPRC5A, GRM7,
GRSF1, H1-5, H2AC7, H2BC3, H2BC8, HCK, HCRTR1, HDAC5, HDAC7, HECW2, HGF, HGFAC, HIP1R, HOOK2, HOXA7, HRNR, HSP90B1, IARS1, IGF2R, IKBKB, IL4R, IL6, IL7R, INPP5F, INTS6L,
IQGAP3, ITGA6, ITGB5, ITPKB, ITPR3, ITSN1, JMJD7-PLA2G4B, KANK2, KCNC2, KCNIP3, KCNJ12, KCNK13, KCNMB4, KHSRP, KIAA0586, KIR2DL4, KIRREL3, KLHL17, KMT2C, KMT2D, KRT33B, KRT76, KRTAP4-6, KRTAP5-10, LAMB3,
LASP1, LINGO2, LMAN2L, LOX, LRCH1, LRFN2, LRGUK, LRRC14B, LRRC8C, LRRN3, MAGEA10, MAGED1, MAMDC2, MAP3K2, MARF1, MCF2L, MDGA1, MDGA2, MDH1, MDM4, MED12, MED12L, MEFV, MFHAS1, MIPEP,
MKLN1, MLLT6, MMP24, MMP9, MRPL55, MRPL58, MUC12, MUC4, MXI1, MXRA5, MYB, MYH10, MYH13, MYO3A, MYO9B, NAV3, NBPF10, NCAM1, NCAPD2, NCKAP5, NCR2, NDUFA6, NDUFV3, NES, NEURL1,
NF1, NFE2L3, NFKBIE, NGDN, NID1, NIF3L1, NISCH, NLGN4X, NLRC3, NLRC5, NOD1, NOL6, NPAS4, NPEPPS, NPIPB3, NPPA, NPTX2, NSD2, NSMCE1, NSRP1, NUP98, OAS3, OBP2A, OBSCN, OPTN,
OR10P1, OR12D3, OR4D6, OR51E1, OR52W1, OR5A1, OR5H2, OR5M3, OR5V1, ORC1, OSBPL6, OTOF, PANX3, PARVA, PCBP4, PCDH10, PCDHA3, PCDHGA12, PCDHGB3, PCLO, PCMTD1, PCSK2, PDE4DIP, PDS5B, PDXDC2P-NPIPB14P,
PHC1P1, PHKG1, PIGG, PIGR, PIK3IP1, PIP5K1A, PKD1, PKD1L3, PLA2G10, PLAT, PLCB2, PLEKHA4, PLEKHG3, PLEKHH2, PLK4, PLOD2, PLXDC2, POGLUT2, POLR1E, POLR3E, POMT1, PRDM9, PRDX6, PRKAA1, PRKCA,
PRMT2, PRMT9, PRRC2C, PSAT1, PTCH1, PTPRA, PTPRN2, QKI, RAB33A, RAB8A, RAD54L2, RANBP2, RARS1, RBM11, RC3H1, RELT, RGS1, RHBDF2, RIMS2, RNF41, RNPEPL1, RP1L1, RPS4XP21, RUSC1, RXFP3,
SALL2, SAMD15, SARAF, SAT1, SCAND3, SCN9A, SECTM1, SEL1L3, SEMA3A, SEMA5A, SEMA5B, SEMA6B, SERPINA6, SHCBP1L, SHOX2, SHPRH, SKIC3, SLA2, SLC22A16, SLC24A3, SLC25A25, SLC27A3, SLC38A4, SLC39A3, SLC6A15,
SMG5, SNRK, SNTG2, SORCS2, SRRM4, ST7L, STK10, STK35, STX7, SYNE3, SYNPO, TAS2R16, TBC1D10C, TBCK, TECTA, TEKT4, TEX38, TGM6, TMC2, TMEM39B, TMF1, TMSB4X, TNFAIP3, TNFAIP8, TNS3,
TRAFD1, TRIM37, TRIP12, TRPM2, TRPM8, TSPAN10, TSPAN18, TTBK1, TTLL11, TTLL13, TUB, UBASH3A, UGT1A9, UGT3A1, URB1, USP34, USP37, USP53, USP9X, VANGL2, VMP1, VWA5B1, WBP11, WDFY1, WDR11,
WDR19, WDR44, WWOX, XDH, XIRP2, ZCCHC2, ZDHHC11B, ZDHHC7, ZFHX4, ZFP2, ZFP36, ZFP36L1, ZNF212, ZNF221, ZNF224, ZNF257, ZNF334, ZNF33B, ZNF367, ZNF439, ZNF557, ZNF609, ZNF626, ZNF667, ZNF671,
ZNF699, ZNF724, ZNF804B, ZNF814, ZNF835, ZNF91, ZNRF3, ZSWIM2
